Organism: Dictyostelium discoideum
Source: Gene Ontology annotations
Aspect: biological process
Evidence codes: IEA electronic annotation

Genes annotated directly: involved in, IEA (17):
atp7a, DDB_G0268810, DDB_G0272220, DDB_G0273235, DDB_G0273675, DDB_G0279183, DDB_G0281643, DDB_G0282801, DDB_G0282971, DDB_G0284849, DDB_G0284955, DDB_G0285541, DDB_G0289105, DDB_G0291275, DDB_G0292412, DDB_G0292478, orfR1062

Further genes annotated to more specific terms (111):
nad4L, vatA, vatB, DDB_G0269864, vatD-2, ucr, zntB, nad3, DDB_G0269332, DDB_G0274331, cxgE, mmgt, nad2, DDB_G0278609, DDB_G0270104, nramp1, cxgS, DDB_G0291141, DDB_G0275951, DDB_G0286043, DDB_G0287959, nad9, DDB_G0289473, vatM, atp9,
ionA, DDB_G0289715, DDB_G0275813, cxdA, nhe1, DDB_G0282067, vatP, DDB_G0270160, DDB_G0286429, DDB_G0278675, DDB_G0273091, nad4, DDB_G0289985, DDB_G0290253, potA, zntC, DDB_G0269046, DDB_G0291384, zntD, DDB_G0289707, mcfU, DDB_G0277971, cox3, DDB_G0272999, DDB_G0271672,
DDB_G0269590, DDB_G0278047, nad1, DDB_G0279065, cytB, ndufv1, nad6, DDB_G0287617, cyc1, DDB_G0287825, nad7, DDB_G0283629, DDB_G0275815, DDB_G0285545, plc, vatC, vatF, DDB_G0281489, p2xA, patB, p2xD, DDB_G0275377, p80, DDB_G0269220, mcfF,
vatD-1, DDB_G0281921, DDB_G0286639, vatE, DDB_G0267924, nad11, ndufv2, atp5b, DDB_G0268360, ndufs7, DDB_G0281877, atp1, nad5, DDB_G0292830, DDB_G0275169, ndufs8, DDB_G0284605, p2xB, p2xE, DDB_G0273809, mcfE, zntA, cox1/2, vatH, ndufs4,
iplA, atp6, kcnma1, DDB_G0270186, p2xC, DDB_G0274141, DDB_G0285587, patA, DDB_G0277181, CAX1, DDB_G0288055

GO term: monoatomic cation transmembrane transport
The process in which a monoatomic cation is transported across a membrane. Monatomic cations (also called simple cations) are positively charged ions consisting of exactly one atom.
Identifier: GO:0098655
Parent terms: is a monoatomic cation transport; is a monoatomic ion transmembrane transport
Child terms with annotated genes: iron ion transmembrane transport (7); copper ion transmembrane transport (8); sodium ion transmembrane transport (4); calcium ion transmembrane transport (22); manganese ion transmembrane transport (6); zinc ion transmembrane transport (11); potassium ion transmembrane transport (12); proton transmembrane transport (53); magnesium ion transmembrane transport (7)
